positive regulation of phosphatidylinositol biosynthetic process
Aspergillus nidulans FGSC A4, Gene Ontology annotations

Any process that increases the frequency, rate or extent of the chemical reactions and pathways resulting in the formation of phosphatidylinositol.

Identifier: GO:0010513
Parent terms: is a regulation of phosphatidylinositol biosynthetic process; is a positive regulation of phospholipid biosynthetic process
Regulates: positively regulates phosphatidylinositol biosynthetic process
Aspect: biological process
Evidence codes: IBA biological aspect of ancestor

Genes annotated directly (1):
- ANIA_05857 (putative phospholipid metabolism enzyme regulator): involved in, IBA
